Organism: Homo sapiens
Source: Human Reference Atlas ASCT+B tables
Organ: allen brain
References: Siletti, Kimberly et al. 2022. "Transcriptomic diversity of cell types across the adult human brain." bioRxiv. https://doi.org/10.1101/2022.10.12.511898; https://doi.org/10.1101/2022.10.12.511898

Gene markers (5):
CTC-535M15.2, ST18, CDH12, PDGFD, CTC-340A15.2

Cell type: Splat_391, allen brain
Located in: hypothalamus
